Transcription factor: ZNF296 (zinc finger protein 296)
Species: Homo sapiens
Database: ChEA3 tissue library, brain
Content: genes co-expressed with the factor in samples of this tissue

Co-expressed genes (300):
CTD-3148I10.9, RP11-241F15.7, RP11-1281K21.1, U82695.5, GSX2, KCTD9P6, DCST2, RP11-81A1.3, ACP4, RCC2P8, CTD-2012B7.1, ANHX, OR10G8, GZMH, RIMBP3B, GAPDHP42, FAM86C1P, C2orf69P2, PHB1P1, TRGV9, LDHBP2, RP11-295H24.3, SLC35C1, SENP3, HMGB1P38,
TPRX1, RP11-356M20.1, CTD-2017D15.1, CCNJP1, MPC1L, A4GNT, CTC-232H10.1, RP11-552J9.6, C6orf58, RBCK1, RP1-200G19.1, RP11-19N8.2, PRR25, RP11-164C12.1, RP11-339B21.8, RAVER1, MT1A, HESX1, LZTR1, ATXN2L, AC005262.4, MEGF6, SETP22, RP11-1174L13.2, RAPGEF1,
ARMH4, EFCAB12, SGCG, C19orf48P, CDH24, ZNF48, DPH3P1, TNRC18, GCK, FUNDC2P2, RP11-134K13.2, OR55B1P, RP13-258O15.1, KB-288A10.17, MCRIP2P2, IL12A, PRR13P5, G6PD, RPS18P6, RP4-583P15.14, OR5B1P, ARB2BP, PALD1, POLR2A, IL32,
DGAT1, SF3A3P2, GTF3C1, MGAT1, TRIM28, CLUH, RPS7P6, FSCN1, ATG13, CTD-2192J16.24, GABARAPL3, HMGA1, NACC1, CSPG4P4Y, SERPINH1P1, CTD-2290C23.1, BTNL9, CBX3P1, PITPNM1, H2BC20P, SLC24A1, FBRSL1, CTC-471F3.5, SNHG32, PFN1,
CR392000.1, AP002414.1, CLEC20A, ANAPC2, SGTA, FAM231B, UBTF, TCN1, RP11-198M15.1, MAZ, AMY1B, HMGB3P6, RP11-454H13.1, SAYSD1, AIFM1P1, ZCCHC8, TMEM238, VARS1, RAP1BP2, RP11-182I10.2, TRAPPC1, AMY1A, PRRC2A, EEF2, TMEM107,
EIF4G1, EIF4EP3, SF3A2, ACTN4, FURIN, STIP1P3, ZDHHC12, PACS1, TSSK5P, CAPN15, PPAN-P2RY11, GYS1, CSPG4P3Y, CICP16, MYO1E, DAPK3, HNRNPL, NUP188, SF1, CTA-215D11.4, RAB5C, RP11-529H20.3, GJD3, H2BC14, PHKBP1,
SMARCD2, BAG6, EIF3B, DDIT3, SBNO2, RP11-420J11.1, ZNF77, HSPD1P16, GANAB, RPL13P, RP3-437C15.1, SCAP, EDC4, PRKCSH, SCAF1, CYP1A1, SLAIN2, ITPR3, LRRC20, U2AF2, CACNA1G, EIF5A, HIRA, UPF1, DAZAP1,
RP11-6J24.3, RP11-65N13.6, SH2D3C, TMEM52, UNC5B, CSNK1D, KHSRP, KIF25, COX6CP12, TRABD, FASN, HTRA2, ARHGEF2, IPO7P1, LAMA5, LY6E, EREG, GNA11, ZYX, PXN, KRTCAP3, PHF2, PKN1, ARHGDIA, VENTXP3,
PTMS, BSG, PNPLA6, SMG8, TMC5, RP11-541E12.1, ADSS1, DDIT4, CACTIN, HNRNPA1P57, RPS6KA4, GIPC1, BNIP5, ZNF746, CLIC4P2, RAB34, RP11-304C16.2, GNAI2, RNF167, KDM5C, RP1-292B18.1, AC098614.3, TEKTIP1, SBF1, SURF4,
FP325331.1, GAPDHP21, GUSBP6, WDR18, C19orf67, CH17-12M21.1, ALPG, ATN1, RP11-485C11.1, SLC25A22, TRPC4AP, SHKBP1, RP11-298C3.2, SHCBP1L, PKP2, CAPN1, RP11-216L13.21, DCAF15, RP11-182E14.1, DHX37, MBTPS1, GSTP1P1, LENG8, CADM4, PPDPF,
SLC25A20, WRNIP1, E2F1, CIZ1, BRME1, GRINA, RHOT2, COMMD7, TRAF7, TMPPE, TMEM259, LOC440461, CRTC2, GARS1, IPO4, SLC7A5, PHRF1, CHMP1A, USP9YP13, TFE3, MSN, TBC1D10B, SCUBE2, DVL1, INTS1,
AP2A1, SCRIB, SNRNP70, INCA1, RPL14P1, MYL12BP3, BHLHA15, CEACAMP10, SIRT7, CDK16, RP11-356M20.2, AGRN, MLLT1, NIBAN2, HMGN2P38, CEACAMP1, CARM1, TRIM43, CALR, PKM, VCP, ARF1, YWHAZP8, ACTBP7, DNM2
